# iris disease

Organism: Homo sapiens
Source: Harmonizome dataset DISEASES Text-mining Gene-Disease Association Evidence Scores
Set type: disease
Association: gene-disease associations from automated text-mining of biomedical literature
Measurement: association by text-mining

Genes (225):
PAX6, LOXL1, WT1, PEX19, FSHB, ELP4, MPPED2, DCDC1, PITX2, GPNMB, FOXC1, CAT, IMMP1L, DNAJC24, PRRG4, CCDC167, TBC1D21, TYRP1, FBN1, FOXE3, LYST, TMEM9, MRAP, VSX2, LUZP2,
CNTNAP2, ADRA1D, LOX, SLC38A8, CYP1B1, MGST1, STMN4, LTBP3, LTBP1, SRP72, PAX1, B3GAT1, GCNT2, LTBP2, SIX3, PAX2, CTNNBL1, FBLN2, PITX3, EFEMP2, ACP2, SIX6, MYOC, ADRA1A, POLDIP3,
NR2E1, GSC2, CLPTM1, KRT3, MTHFD1, PTER, WDR36, ACP1, GGT2P, MFAP2, TGFB2, TNFRSF4, KDM2B, IRX6, PAX3, EHD1, RCN1, B3GLCT, PHB2, GAS2, EMX1, TIMP2, LGR4, IGF2, PAX4,
GCNT4, MTHFR, PHGDH, ELN, HLA-C, OTX2, MNX1, KLK15, OPTN, CD151, USE1, IRX3, DLX1, GCNT1, CNOT1, ALDH1A1, HERC2, CRYBA4, OTX1, SEBOX, SDC3, AK2, LDHA, NDP, GPR143,
BDNF, PALM2AKAP2, CRYAA, GGT1, TIMP1, BFSP2, TUBGCP4, CCN2, EYS, MMP2, MT-ATP8, PIDD1, KRT12, LOXL2, GDF6, WNT7B, TNFRSF1B, LATS1, NDEL1, ALX4, SERPINB8, PADI2, TGFB1, CARD8, POU3F4,
MPG, VCAN, MMP1, OPA3, KIF21A, ABCB6, HESX1, SOD2, CRYBB2, DSC2, POU4F1, ALB, SOX1, MGAT4C, NEUROD1, EYA1, SZRD1, KCNA4, PAX5, FOXD3, HGFAC, PAX9, TYR, CRYAB, CST4,
MMP9, GSTT4, GSTT1, APOE, HBG2, CCND1, NF1, PSEN2, SAG, DEK, CLU, KCNAB2, TIMP4, HPN, SLC18A3, CD4, NOD2, SIX1, SLPI, MLLT1, SERPINB6, ERG, NEB, NID1, HHAT,
FRZB, BMP4, EXTL3, EDN1, OCA2, PRDX6, UBE2B, MTRR, ACE, LAMA3, HLA-A, SERPINA4, SOX2, IL31RA, DACH1, NDUFA5, HMOX2, LRP6, OR4F29, FN1, GHRL, CSF3, CRLF1, ESD, CHM,
JPT1, NFIC, NFIX, COL6A1, EXT2, HPGDS, GSTM1, HRAS, CHKA, CD79A, EEF2, CELA1, CRX, GLS, SLC6A1, NTF3, CELA3B, ATP2A2, UBE2A, HLA-E, ISL1, HLA-DRB5, NLRP3, MMP3, MSX1
